Organism: Drosophila melanogaster
Source: FlyBase phenotype annotations (phenotypic class, or the anatomical structure affected)

Genes whose perturbation gives this phenotype (35):
- abd-A (abdominal A): abd-A<HC7JA1-GAL4> (ectopic) PMID:21276241; abd-A<Uab-HH1> PMID:12397101
- Abd-B (Abdominal B): Abd-B<m.hs> PMID:8105875; Abd-B<r.hs> PMID:8105875
- arm (armadillo): arm<25B> PMID:7906389
- bcd (bicoid): bcd<+t8> PMID:9118810
- brk (brinker): brk<XH> PMID:11290303
- cnc (cap-n-collar): cnc<B.hs> (heat sensitive) PMID:9778513
- cype (cyclope): cype<03771> (maternal effect)
- dsh (dishevelled): dsh<477> (germline clone) PMID:7906389; dsh<3> PMID:8288125; dsh<477> PMID:7906389
- Egfr (Epidermal growth factor receptor): Egfr<f1> PMID:8406000
- en (engrailed): en<6> PMID:3151689; en<57> PMID:8287799; en<4> PMID:3151689; 1 more
- fs(2)mel2 (female sterile (2) maternal effect lethal 2): fs(2)mel2<1>
- fs(2)mel4 (female sterile (2) maternal effect lethal 4): fs(2)mel4<2> (maternal effect); fs(2)mel4<1> (maternal effect)
- ftz (fushi tarazu): ftz<14> PMID:4079981
- ftz-f1 (ftz transcription factor 1): ftz-f1<209> PMID:14654217
- gsb (gooseberry): gsb<hs.PBH> (heat sensitive) PMID:8223460
- hh (hedgehog): hh<8> PMID:8287799; hh<3> PMID:8287799; hh<11> PMID:7906389; 1 more
- hry (hairy): hry<VP16.1-268.hs> PMID:9003784
- Kr (Kruppel): Kr<00895> PMID:8174769
- nanos (nanos): nanos<bcd.3UTR> (maternal effect) PMID:1423595
- nkd (naked cuticle): nkd<2> PMID:8287799
- oc (ocelliless): oc<otd-YH13>
- odd (odd skipped): odd<unspecified>; odd<1>; odd<2> (larval stage) PMID:3240861
- pck (pickel): pck<EA97> PMID:8510653
- por (porcupine): por<PB16> PMID:7906389
- ptc (patched): ptc<9> PMID:8287799; ptc<9> PMID:1653907; ptc<8> PMID:8287799; 2 more
- Raf (Raf oncogene): Raf<LE78> (maternal effect, somatic clone) PMID:12050143
- rho (rhomboid): rho<unspecified> PMID:15084467
- scw (screw): scw<5> PMID:7958918
- sgg (shaggy): sgg<M11> PMID:8107779
- slp2 (sloppy paired 2): slp2<hs.PC> (embryonic stage) PMID:8022780
- smo (smoothened): smo<unspecified>
- tkv (thickveins): tkv<4> (maternal effect) PMID:8044837
- Ubx (Ultrabithorax): Ubx<bxd-DB6>; Ubx<bxd-101>; Ubx<bxd-114>; 37 more
- vah: vah<1>
- wg (wingless): wg<l-17> PMID:8287799; wg<hs.PN> PMID:7906389; wg<l-8> PMID:8287799; 1 more

Phenotype: abdominal 1 ventral denticle belt
Any ventral denticle belt (FBbt:00005201) that is part of some abdominal segment 1 (FBbt:00000022).
Identifier: FBbt:00002921
Parent terms: is a abdominal ventral denticle belt; part of larval abdominal segment 1
